Gene set: double-strand break repair via nonhomologous end joining (GO:0006303)
Species: Caenorhabditis elegans
Database: WormEnrichr library GO Biological Process AutoRIF
Set type: genes linked to the term through PubMed papers that mention both

Genes (37):
- brc-1 (Breast cancer type 1 susceptibility protein homolog;RING-type E3 ubiquitin transferase BRCA1)
- brc-2 (DNA repair protein brc-2)
- cku-70 (Ku domain-containing protein)
- cku-80 (ATP-dependent DNA helicase II subunit 2;Ku C-terminal domain-containing protein;Ku_PK_bind domain-containing protein)
- cpg-3 (Chondroitin proteoglycan 3)
- csb-1 (DNA repair and recombination protein RAD54-like)
- dog-1 (Helicase ATP-binding domain-containing protein)
- dpy-10 (Cuticle collagen dpy-10)
- exo-1 (Exonuclease 1)
- exo-3 (DNA-(apurinic or apyrimidinic site) endonuclease;exodeoxyribonuclease III)
- fan-1 (Fanconi-associated nuclease;Fanconi-associated nuclease 1 homolog)
- fcd-2 (FANCD2)
- gen-1 (GEN1 Holliday junction resolvase homolog)
- him-10 (Kinetochore protein Nuf2 homolog)
- him-6 (RecQ-like DNA helicase blm-1)
- hsr-9 (Protein hsr-9)
- jmjd-1.1 (JmjC domain-containing protein)
- jmjd-1.2 (JmjC domain-containing protein;Lysine-specific demethylase 7 homolog)
- lig-4 (DNA ligase IV)
- lys-9 (Glycoside hydrolase family 25 protein)
- mrt-1 (5' exonuclease Apollo)
- mus-81 (Crossover junction endonuclease MUS81)
- nth-1 (Endonuclease III homolog)
- pha-1 (F-box domain-containing protein;FTH domain-containing protein)
- rad-51 (DNA repair protein RAD51 homolog)
- rad-54.L (DNA repair and recombination protein RAD54-like)
- rol-6 (Cuticle collagen rol-6)
- slx-1 (Structure-specific endonuclease subunit SLX1 homolog)
- sqt-1 (Cuticle collagen sqt-1)
- sun-1 (Sun domain-containing protein 1)
- syp-3 (Synaptonemal complex protein 3)
- unc-84 (Nuclear migration and anchoring protein unc-84)
- wrn-1 (ATP-dependent helicase wrn-1)
- xpa-1 (XPA C-terminal domain-containing protein)
- xpc-1 (XPC (Xeroderma Pigmentosum group C) DNA repair gene homolog)
- xpf-1 (DNA repair endonuclease XPF)
- zyg-12 (Zygote defective protein 12)
